Panel: Pituitary Tumour
Species: Homo sapiens
Database: PanelApp Australia gene panels (green: diagnostic grade; amber: borderline; red: low evidence)
Description: This panel contains genes associated with pituitary tumour. Only ‘Green’ genes should be tested and analysed for clinical testing, as they have sufficient peer-reviewed published evidence of association with pituitary tumour and are clinically actionable for diagnostic and/or predictive genetic testing. Ensure testing includes copy number variant (CNV) analysis, as CNVs contribute to a clinically significant proportion of pathogenic variants associated with familial risk of cancer. This panel has been compared against the Genomics England PanelApp and aligned with any assessments by ClinGen. This panel has been developed under the guidance of experts in cancer genetics (Dr Helen Mar Fan and Dr Nicola Poplawski).
Parent terms: is a Cancer Predisposition

Genes on the panel (9):
- AIP (AHR interacting HSP90 co-chaperone): green, (monoallelic; Pituitary tumor, MONDO:0017611; Pituitary gland adenoma, MONDO:0006373)
- CDKN1B (cyclin dependent kinase inhibitor 1B): green, (monoallelic; Pituitary tumor, MONDO:0017611; Pituitary gland adenoma, MONDO:0006373)
- MEN1 (menin 1): green, (monoallelic; Pituitary tumor, MONDO:0017611; Pituitary gland adenoma, MONDO:0006373)
- PAM (peptidylglycine alpha-amidating monooxygenase): amber, (monoallelic; Pituitary gland adenoma MONDO:0006373) PMID:37388215
- PRKAR1A (protein kinase cAMP-dependent type I regulatory subunit alpha): green, (monoallelic; Pituitary tumor, MONDO:0017611; Pituitary gland adenoma, MONDO:0006373)
- SDHA (succinate dehydrogenase complex flavoprotein subunit A): green, (monoallelic; Pituitary tumor, MONDO:0017611; Pituitary gland adenoma, MONDO:0006373)
- SDHB (succinate dehydrogenase complex iron sulfur subunit B): green, (monoallelic; Pituitary tumor, MONDO:0017611; Pituitary gland adenoma, MONDO:0006373)
- SDHC (succinate dehydrogenase complex subunit C): green, (monoallelic; Pituitary tumor, MONDO:0017611; Pituitary gland adenoma, MONDO:0006373)
- SDHD (succinate dehydrogenase complex subunit D): green, (monoallelic; Pituitary tumor, MONDO:0017611; Pituitary gland adenoma, MONDO:0006373)
